Experimental Autoimmune Encephalomyelitis
Homo sapiens, DisGeNET, curated associations

UMLS: C0014072
Class: Experimental Model of Disease

Associated genes (9):
- MOG (myelin oligodendrocyte glycoprotein): score 0.50; CTD; 12 papers
- CBLB (Cbl proto-oncogene B): score 0.30; CTD; 1 papers
- EPO (erythropoietin): score 0.30; CTD; 1 papers
- FOXO3 (forkhead box O3): score 0.30; CTD; 1 papers
- MBP (myelin basic protein): score 0.30; CTD; 3 papers
- NFE2L2 (NFE2 like bZIP transcription factor 2): score 0.30; CTD; 1 papers
- PLP1 (proteolipid protein 1): score 0.30; CTD; 1 papers
- PPARA (peroxisome proliferator activated receptor alpha): score 0.30; CTD; 1 papers
- SIRT1 (sirtuin 1): score 0.30; CTD; 1 papers
